# maintenance of protein location in chloroplast

Organism: Arabidopsis thaliana
Source: Gene Ontology annotations
Aspect: biological process
Evidence codes: IGI genetic interaction

Any process in which a protein is maintained in a specific location in a chloroplast, and is prevented from moving elsewhere.

Genes annotated directly (1):
- PSB29 (photosystem II reaction center PSB29 protein): involved in, IGI with FT PMID:39136360

Identifier: GO:0072597
Parent terms: is a maintenance of protein localization in organelle; part of protein localization to chloroplast
